Organism: Homo sapiens
Source: Enrichr library DepMap CRISPR GeneDependency CellLines 2023
Set type: genes whose CRISPR knockout reduces the fitness of a cancer cell line
Resource: https://depmap.org/

Genes (297):
ABRAXAS1, ADH5, ADRM1, AGBL2, AKIRIN1, AMBRA1, ANAPC13, APBA2, APC, AQP7, ARHGAP11A, ARMC10, ARMC5, ATP23, ATP5MC2, ATXN10, ATXN7L3, BRCA1, BRCA2, BRD2, C1QTNF4, C2CD4D, C9orf78, CACNB3, CACYBP,
CAND1, CCDC93, CCNB1IP1, CDK5RAP3, CDK6, CHRM4, CHTF8, CIP2A, CIRSR, CIT, CKS2, CNEP1R1, CNOT11, CNOT7, CNOT9, COASY, COX4I2, CSDE1, CSH2, CSTPP1, CTDNEP1, CUL4B, CWC25, CXADR, DDA1,
DDN, DEFB115, DEFB118, DHX29, DHX35, DLGAP5, DPPA3, DRAP1, DROSHA, EEF1A1, EIF4A2, EIF4H, EIF5B, EPOP, EXT2, EXTL2, F2, FADD, FAF2, FAHD2A, FAM120A, FAM185A, FANCM, FBLIM1, FCGR1A,
FCHO2, FERMT2, FGFR1, FOSL1, FOXD4L5, FOXO3, FRG2C, GGNBP2, GGT1, GLRX3, GLRX5, GMNN, GOLGA8N, GOLGA8R, GPAT2, GTSE1, GUCA2A, GZMH, H2AC7, H2AC8, H2BC3, H3C11, H3C4, H4C9, HAPLN2,
HERC1, HEXIM1, HIGD2A, HJV, HMGN1, HNRNPA1, HNRNPA1L2, HNRNPH2, HUS1, HYDIN, IFITM2, INTS13, INTS14, INTS4, IREB2, ITGB5, KAT2A, KAT6A, KCNA10, KCTD9, KDM8, KHDC4, KIAA1143, KIF14, KIF22,
KIFBP, KLF8, KRT33A, KRT8, KRTAP21-1, KRTAP4-3, LCE1B, LCE1F, LCE2C, LEMD2, LENG1, LMNA, LRP4, LRRC37A2, LSM12, MAGEH1, MAP1LC3B, MBNL1, MDK, MIB1, MIX23, MLX, MPPE1, MRE11, MRPL50,
MSL1, MT1G, MT2A, MXRA7, MYLK2, NACA2, NCOA4, NFRKB, NME2, NPM1, NSUN5, NUP35, NUP58, NUTM2A, OLFML3, OR10A4, OR10C1, OR4C12, OR4C46, OR4D9, OR4K1, OR4K15, OR4N2, OR4X1, OR6C2,
OR7G1, OR7G2, OR7G3, ORC3, PACSIN3, PALB2, PDCD6IP, PDCL3, PDZK1, PLAGL2, PNISR, POC1A, POLE3, POLE4, POLR2M, POM121, PPP6C, PPP6R3, PQBP1, PRB4, PRDM10, PRPF39, PRRC2A, PSMG1, PTK2,
PTMS, PTTG1, RABL2A, RALGAPA1, RAPSN, RBM10, RBM12, RBM15, RBM5, RCC1L, RCOR2, REM1, REV3L, RNASE13, RNASEK, RNF168, RPL13A, RPL15, RPL21, RPL23A, RPL35A, RPL36A, RPL6, RPL7L1, RPS10,
RPS2, RPSA, RRN3, RTN4IP1, SAP130, SCAF4, SCNM1, SDHAF2, SEPTIN14, SFR1, SLC25A28, SMG1, SMS, SNRNP48, SNRPD3, SOX9, SPAG5, SPRR1B, SPTSSA, SSBP3, STARD7, STX4, STXBP3, SUZ12, TACC3,
TAF1D, TGFBR1, THOC6, TIPRL, TKT, TLN1, TM9SF4, TMEM127, TMEM92, TMSB10, TNPO1, TOMM70, TOP3B, TRAF2, TRIM43, TRNAU1AP, TROAP, TSSK3, TXNRD1, UBB, UBC, UBE2H, UBE2S, UBE2V1, USP18,
VOPP1, WDR36, WDR70, WDR73, WWTR1, XAGE3, XKR7, YPEL1, YTHDF2, YWHAZ, ZBTB12, ZC3H3, ZFC3H1, ZFP36L1, ZFR, ZNF143, ZNF273, ZNF285, ZNF408, ZNF658, ZNHIT1, ZXDA

Gene list: HCC38
